Gene set: basophilic leukemia cell
Species: Homo sapiens
Database: Harmonizome dataset TISSUES Text-mining Tissue Protein Expression Evidence Scores
Description: A rare type of leukemia in which basophils predominate; both acute and chronic varieties have been observed. (BRENDA Tissue and Enzyme Source Ontology, BTO_0004286)
Set type: tissue
Association: protein-tissue associations from automated text-mining of biomedical literature
Measurement: association by text-mining

Genes (291):
SYK, SYT3, LAT2, LYN, FCER1A, PLCG1, ALOX5, LAT, SYT2, CD300LF, FCER1G, CD300E, RBL2, HDC, GNA15, GNA11, THY1, STIM2, TREML1, OR1J1, DEFB106B, RBL1, LTC4S, PLA2G1B, RASA3,
LGALS3, GLRX3, PI4KB, MKNK2, CETN1, STX3, KCNB1, FCGR2B, LTA4H, CD63, TRIO, C3AR1, PTPN9, ERC1, GGT6, CPA3, GGTLC1, TRPM7, GGT5, PLCB3, GGT7, SIGLEC9, STXBP2, PLSCR1, SRC,
LPO, LTB4R, TRPV6, LILRP1, SIGLEC14, TSPAN1, ORAI1, RB1, CERK, HDAC3, TELO2, FPR1, ALB, RBSN, RGS1, GZMA, PIAS3, ITPR2, C5AR2, PXN, PTGDS, EZR, CD247, GSS, ARHGEF16,
RIOK3, FAAH, E2F5, PTPN3, LIN52, LIN37, KLRG1, TRPM6, PRF1, CD53, ATP2A3, E2F6, LIN54, E2F4, TRPM4, MSN, TRIM71, CALM3, CALM2, CALM1, ADORA3, GET4, ANXA2, E2F3, DNAH8,
ANXA1, KMT5B, SPN, AIFM1, GAB2, GRB2, GPX5, GPX4, MYLK, FN1, GIT2, KMT5C, EMP1, TFDP1, TDH, GPX1, STX4, CCL1, TCF7L1, CDKN2D, CTSG, HINFP, PLBD2, PDC, RAC3,
DOK1, RAC1, RNF43, MAP2K2, FERRY3, TBX21, ANK1, EN2, ATP2A1, RAB3D, MGAM, PIF1, TAC1, NPAT, TUBB2A, TRPC4, LIN9, C4A, SUCLG1, LGALS1, GP6, CPLX2, MCRIP2, SUPT20H, LCP2,
UNC13D, INPP5D, IL1RN, SYT1, TUBB, GAGE1, TYROBP, GIT1, CCL2, GPR135, PARP1, PIK3CG, LOX, PLA2G4A, FPR3, RBBP4, CCNC, MDM4, STIM1, SLC4A3, SCN4A, BMF, FABP5, VAV1, CCNG2,
SIN3A, TXN, COL5A1, GAGE12I, PRMT5, XAF1, PRKCA, CDKN2C, NIPSNAP3B, G6PC2, SUV39H1, CCNE2, DDX4, PTAFR, ALOX15, CDKN1B, C5AR1, UGP2, KCNJ12, TNFRSF21, PDGFD, PTGS2, H4C4, H4C11, H4C2,
H4C9, H4C8, H4C6, H4C5, H4C3, H4C1, H4C12, H4C15, H4C14, H4C13, H4C16, MLC1, CDK6, IMPA1, TP73, OR10A4, MYBL2, MOGS, SNAI2, STMN1, EP300, ARRB2, ACD, GRK2, DAPK1,
MYH9, SNAP23, BUB1B, SRGN, CDKN2B, GFI1, DECR1, CLDN11, ELANE, WEE1, PRTN3, CCNE1, IDUA, MIR17, PTGS1, IL32, SLC1A5, CDKN1A, POU5F1B, HMGA1, AZU1, MDM2, NME3, NME4, KCNJ2,
SOS1, LILRA6, COL11A2P1, RASA1, ARRB1, TLR8, KIT, NSF, CA10, KLRC1, KLRD1, NME2, CXCR1, TLR1, P2RY14, PLCG2, IL13, CMA1, ZHX2, DYRK1A, SOCS2, FPR2, CIITA, POU5F1, FHIT,
PCLAF, TPH1, KITLG, KLRA1P, GPC3, HDAC2, AKT2, IL5, EVPL, FYN, CDK2, TACR1, MADCAM1, TP53, MMP10, MBTPS1
